Organism: Danio rerio
Source: Alliance of Genome Resources disease annotations
Evidence codes: IEA electronic annotation

Associated genes (1):
- col7a1 (collagen, type VII, alpha 1): implicated via orthology, IEA based on COL7A1 (Hsa)

Disease: epidermolysis bullosa with congenital localized absence of skin and deformity of nails
An autosomal dominant dystrophic epidermolysis bullosa characterized by severe blistering of skin and mucous membranes, congenital absence of skin on the lower extremities and congenital absence or deformity of nails that has material basis in heterozygous mutation in the COL7A1 gene on chromosome 3p21.31.
Identifier: DOID:0111347
Synonyms: EBD, Bart type; epidermolysis bullosa dystrophica, Bart type
Parent terms: is a physical disorder; is a autosomal dominant dystrophic epidermolysis bullosa
